Organism: Homo sapiens
Source: Enrichr library PhenGenI Association 2021
Set type: genes mapped to variants associated with a trait
Resource: https://www.ncbi.nlm.nih.gov/gap/phegeni

Genes (27):
PIEZO1, MIR3662, RPS3AP42, KLF4, SMG5, ABCB11, RPL36AP6, G6PC2, MTNR1B, TMPRSS6, CPVL, SPTA1, HK1, ATP11AUN, ASB16, CDKAL1, FADS2, FN3KRP, ANK1, TCF7L2, GCK, HROB, MYO9B, SLC30A8, HFE,
MYB, TMEM79

Gene list: Hemoglobin A1c Protein, Human
